Organism: Aspergillus nidulans FGSC A4
Source: Gene Ontology annotations
Aspect: biological process
Evidence codes: IEP expression pattern; IMP mutant phenotype

Genes annotated directly (6):
- ANIA_08953 (protein agdB): acts upstream of or within, IEP PMID:17031028; IMP PMID:12420145
- ANIA_03388 (protein amyF): acts upstream of or within, IEP PMID:17031028
- ANIA_10420 (glycoside hydrolase family 13 protein): acts upstream of or within, IEP PMID:17031028
- ANIA_03402 (protein amyB): acts upstream of or within, IEP PMID:17031028
- ANIA_02017 (protein agdA): acts upstream of or within, IEP PMID:17031028; IMP PMID:12420145
- ANIA_02016 (protein amyR): acts upstream of or within, IMP PMID:11318101

GO term: starch metabolic process
The chemical reactions and pathways involving starch, the most important reserve polysaccharide in plants. It is a glucan consisting of two components, amylose and amylopectin, which are both glucose homopolymers. Starch is synthesized as a temporary storage form of carbon and can be catabolized to produce sucrose.
Identifier: GO:0005982
Synonyms: starch metabolism
Parent terms: is a glucan metabolic process
